Organism: Sus scrofa
Source: Gene Ontology annotations
Aspect: molecular function
Evidence codes: IBA biological aspect of ancestor; IEA electronic annotation

Genes annotated directly (3):
- PCNA (proliferating cell nuclear antigen): enables, IEA; IBA
- POLG2 (DNA polymerase gamma 2, accessory subunit): enables, IBA; IEA
- A0A8W4F847: enables, IEA; IBA

GO term: DNA polymerase processivity factor activity
An enzyme regulator activity that increases the processivity of polymerization by DNA polymerase, by allowing the polymerase to move rapidly along DNA while remaining topologically bound to it.
Identifier: GO:0030337
Synonyms: processivity clamp
Parent terms: is a enzyme activator activity
